GO term: positive regulation of chemokine (C-X-C motif) ligand 1 production
Species: Homo sapiens
Database: Gene Ontology annotations
Description: Any process that activates or increases the frequency, rate or extent of chemokine (C-X-C motif) ligand 1 production.
Identifier: GO:2000340
Synonyms: positive regulation of CXCL1 production; positive regulation of KC production; positive regulation of keratinocyte derived chemokine production; positive regulation of SCYB1 production
Parent terms: is a positive regulation of chemokine production; is a regulation of chemokine (C-X-C motif) ligand 1 production
Regulates: positively regulates chemokine (C-X-C motif) ligand 1 production
Aspect: biological process
Evidence codes: IDA direct assay; IEA electronic annotation; IMP mutant phenotype; ISS sequence or structural similarity

Genes annotated directly (5):
- IL17F (interleukin 17F): involved in, IDA PMID:21350122; IEA
- TRPV4 (transient receptor potential cation channel subfamily V member 4): involved in, IEA
- IL17RA (interleukin 17 receptor A): involved in, IMP PMID:21350122
- IL17A (interleukin 17A): involved in, IDA PMID:21350122; IEA
- TIRAP (TIR domain containing adaptor protein): involved in, ISS
